Organism: Mus musculus (genes given as human orthologs)
Source: Harmonizome dataset MPO Gene-Phenotype Associations
Set type: phenotype
Association: gene-phenotype associations from phenotyping studies of knockout mice
Measurement: association by various assays depending on phenotype

Genes (92):
NCOA3 ABL1 IRF4 DEF6 MIR155 TNF B3GNT5 CXCL13 MITF CEBPB RGS13 PKN1 C3 CD40 ITFG2 TRAF3IP2 S1PR2 BHLHE40 ICOS VAV2 RGS1 CD84 BCL3 MYBL1 TNFSF13
PGAP3 GABPB2 BECN1 CD37 LTB AHR NFKB2 FAS CD28 SEMA4D TCIRG1 IGHM TRIP10 PTPN22 SOCS1 IL2RG CD19 LTBR TNFRSF21 ASL HLA-DQB1 ABCC10 IKZF1 LTA LAT
SPIB IL21 PRKCD TNIP1 REL C4A NFKBIA SH2D1A BANK1 ICOSLG PIK3CD IKZF3 LAX1 TRAF2 TNFRSF11A ESR1 GALNT1 TNFRSF13B NFATC2 SHARPIN CD40LG CR2 BCL6 TNFRSF1A DIAPH1
TYROBP FCAMR DOCK8 CD86 MEFV MAD2L1 POU2AF1 SCARF1 CXCR5 TRADD PI16 TERC C5AR1 MAPKAPK2 CDH17 BTK POLB

Set: abnormal spleen secondary b follicle morphology
any structural anomaly of the nodules of antigen-activated, differentiating B cells, follicular dendritic cells, antigen-presenting T cells and macrophages in the spleen white pulp (Mammalian Phenotype Ontology, MP_0008472)
Link: http://www.informatics.jax.org/searches/Phat.cgi?id=MP:0008472
